GO term: calcium-dependent ATPase activity
Species: Arabidopsis thaliana
Database: Gene Ontology annotations
Description: Catalysis of the reaction: ATP + H2O = ADP + phosphate. This reaction requires the presence of calcium ion (Ca2+).
Identifier: GO:0030899
Parent terms: is a ATP-dependent activity
Aspect: molecular function
Evidence codes: IDA direct assay

Genes annotated directly (1):
- MIND (septum site-determining protein (MIND)): enables, IDA PMID:16014621
